METTL16
Homo sapiens, miEAA, miRTarBase mature

microRNAs (24):
hsa-miR-4436b-5p, hsa-miR-26b-5p, hsa-miR-8485, hsa-miR-6509-3p, hsa-miR-362-3p, hsa-miR-3167, hsa-miR-188-3p, hsa-miR-3692-3p, hsa-miR-3156-3p, hsa-miR-329-3p, hsa-miR-587, hsa-miR-1260a, hsa-miR-4643, hsa-miR-1260b, hsa-miR-92a-3p, hsa-miR-3119, hsa-miR-6777-3p, hsa-miR-3941, hsa-miR-1178-3p, hsa-miR-603, hsa-miR-423-3p, hsa-miR-627-3p, hsa-miR-876-5p, hsa-miR-193b-3p
